# osteoarthritis

Organism: Mus musculus
Source: Mouse Genome Informatics, Mammalian Phenotype annotations of single-gene genotypes

a type of arthritis that results in the breakdown and eventual loss of the articular cartilage of one or more joints

Genes whose perturbation gives this phenotype (22):
- Plcg2 (phospholipase C, gamma 2): Plcg2<Ali5>/Plcg2<+> PMID:15845450
- Nudt7 (nudix hydrolase 7): Nudt7<em1Ejj>/Nudt7<em1Ejj> PMID:30143643
- Hspg2 (perlecan (heparan sulfate proteoglycan 2)): Hspg2<tm1Rdgr>/Hspg2<tm1Rdgr> PMID:17213231
- Enpp1 (ectonucleotide pyrophosphatase/phosphodiesterase 1): Enpp1<ttw>/Enpp1<ttw> PMID:7344126; Enpp1<asj>/Enpp1<asj>
- Fmod (fibromodulin): Fmod<tm1Aol>/Fmod<tm1Aol> PMID:12089156
- Col1a1 (collagen, type I, alpha 1): Col1a1<M1Jrt>/Col1a1<+> PMID:24443344
- Smad3 (SMAD family member 3): Smad3<tm1Cxd>/Smad3<tm1Cxd> PMID:11285272
- Ltbp3 (latent transforming growth factor beta binding protein 3): Ltbp3<tm1Bdvc>/Ltbp3<tm1Bdvc> PMID:11790802
- Mmp3 (matrix metallopeptidase 3): Mmp3<tm1Mrl>/Mmp3<tm1Mrl> PMID:9433876
- Mir140 (microRNA 140): Mir140<tm1.1Asah>/Mir140<tm1.1Asah> PMID:20466812
- Epyc (epiphycan): Epyc<tm1Mhok>/Epyc<tm1Mhok> PMID:19932218
- Hyal1 (hyaluronoglucosaminidase 1): Hyal1<tm1Stn>/Hyal1<tm1Stn> PMID:18344557
- Atp7a (ATPase, copper transporting, alpha polypeptide): Atp7a<Mo-blo>/Y PMID:8895222
- Comp (cartilage oligomeric matrix protein): Comp<tm1Mbri>/Comp<tm1Mbri> PMID:17588960
- aol: aol/aol PMID:9606425
- Nid2 (nidogen 2): Nid2<Gt(GST011)Byg>/Nid2<Gt(GST011)Byg> PMID:26683663
- Col11a1 (collagen, type XI, alpha 1): Col11a1<cho>/Col11a1<+> PMID:13130470
- Bgn (biglycan): Bgn<tm1Mfy>/Y PMID:11978731; Bgn<tm1Mfy>/Bgn<tm1Mfy> PMID:19932218
- Col9a1 (collagen, type IX, alpha 1): Col9a1<tm1Jae>/Col9a1<tm1Jae> PMID:8197187; Col9a1<tm1Jae>/Col9a1<tm1Jae> PMID:11680679
- Matn3 (matrilin 3): Matn3<tm1Brd>/Matn3<tm1Brd> PMID:16877353
- Lrp3 (low density lipoprotein receptor-related protein 3): Lrp3<em1Cya>/Lrp3<em1Cya> PMID:36414669
- Errfi1 (ERBB receptor feedback inhibitor 1): Errfi1<tm1Gvw>/Errfi1<tm1Gvw> PMID:16087873

Further genes annotated to more specific terms (1):
Tnf

Identifier: MP:0003560
Synonyms: degenerative arthritis; osteoarthrosis
Parent terms: is a joint inflammation
Child terms with annotated genes: accelerated temporomandibular joint osteoarthritis (2)
